RNA ligase (ATP) activity
Arabidopsis thaliana, Gene Ontology annotations

Catalysis of the reaction: ATP + (ribonucleotide)n-3'-hydroxyl + 5'-phospho-(ribonucleotide)m = (ribonucleotide)n+m + AMP + diphosphate.

Identifier: GO:0003972
Parent terms: is a RNA ligase activity
Aspect: molecular function
Evidence codes: IBA biological aspect of ancestor; IDA direct assay; IEA electronic annotation

Genes annotated directly (1):
- RNL (RNAligase): enables, IDA PMID:15653639; IDA PMID:23515942; IDA PMID:24554441; IEA; 1 more
